# MIR487B_3P

Organism: Homo sapiens
Source: MSigDB 2026.2.Hs, miRDB microRNA targets

Genes predicted to be targets of miRBase v22 microRNA hsa-miR-487b-3p in miRDB v6.0 with MirTarget v4 prediction scores > 80 (high confidence targets).

Members (9):
- AGA (aspartylglucosaminidase)
- ALDH1A3 (aldehyde dehydrogenase 1 family member A3)
- ANP32E (acidic nuclear phosphoprotein 32 family member E)
- CRYBA1 (crystallin beta A1)
- GLCCI1 (glucocorticoid induced 1)
- NAAA (N-acylethanolamine acid amidase)
- NRARP (NOTCH regulated ankyrin repeat protein)
- SACK1B (scaffolding CK1 anchoring protein B)
- ZNF280D (zinc finger protein 280D)

Publication: PMID 31504780
